# sorting endosome

Organism: Mus musculus
Source: Gene Ontology annotations
Aspect: cellular component
Evidence codes: IDA direct assay; IEA electronic annotation; ISO sequence orthology

A multivesicular body surrounded by and connected with multiple tubular compartments with associated vesicles.

Genes annotated directly (5):
- Ptpn1 (protein tyrosine phosphatase, non-receptor type 1): located in, IDA (part of endothelial cell of artery) PMID:23639442
- Ldlr (low density lipoprotein receptor): located in, IDA PMID:11092755
- Arhgap1 (Rho GTPase activating protein 1): colocalizes with, IEA; ISO
- Kdr (kinase insert domain protein receptor): located in, IDA (part of endothelial cell of artery) PMID:23639442
- Nrp1 (neuropilin 1): located in, IDA (part of endothelial cell of artery) PMID:23639442

Identifier: GO:0097443
Parent terms: is a endosome
